# ABprpapapp

Organism: Caenorhabditis elegans
Source: WormBase anatomy annotations

embryonic cell

Genes expressed here (7):
- elt-6 (Transcription factor elt-6): WBPaper00004833
- nhr-2 (Nuclear hormone receptor family member nhr-2): WBPaper00040986 | uncertain, WBPaper00002779
- myrf-2 (Myelin regulatory factor homolog 2, N-terminal): WBPaper00040986
- egl-18 (Putative transcription factor egl-18): WBPaper00004833
- hcp-3 (Histone H3-like centromeric protein hcp-3): uncertain, WBPaper00005281
- ten-1 (EGF-like domain-containing protein;Teneurin-1;Tox-GHH domain-containing protein): WBPaper00025239
- zip-8 (bZIP transcription factor 8): WBPaper00040986

Identifier: WBbt:0006651
Parent terms: is a embryonic cell
